Transcription factor: POU6F2 (POU class 6 homeobox 2)
Species: Homo sapiens
Database: ChEA3 tissue library, heart
Content: genes co-expressed with the factor in samples of this tissue

Co-expressed genes (300):
AFG3L2P1, RP11-76E16.2, RP11-434D2.9, CTD-2086L14.1, TATDN2P1, RAD51AP1P1, OR2Z1, PPIAP7, TMEM156, MUC6, NOX5, MUCL3, IL17RB, CDC50B, HSPA7, C1QTNF7, TM4SF4, FBXO48, MUTYH, RP11-566K19.9, LRRTM4, DEFA1, PRPH, RSPH6A, MYO1H,
SLC27A2, TTC23, ST8SIA5, RTEL1-TNFRSF6B, TMEM101, CCNO, POU2F2, SEC14L2, UBXN1, FAM174C, MAP3K13, SACK1F, HDHD3, GPRASP1, TUT1, TICRR, ZNF831, EFCAB12, SMG1P7, HPS5, KLHL6, AK9, CNGB1, MPPED2, AFF3,
HOXC6, MTCL1, TG, SNUPN, DBT, PSMD10P3, HABP2, PRSS2, TTPAL, FAM20A, RP11-1212A22.4, KBTBD11, ARHGEF18, ATAD3B, ZNF366, RIPK1, MYO16, DIP2C-AS1, SMARCAL1, REEP1, FAF1, TGFB3, DSC3, ITGA4, MARCHF4,
RP11-466J24.1, C10orf90, FERRY3, ERLIN2, PRPF3, SH3PXD2B, DMKN, TOR4A, C1GALT1P1, AC110926.4, APOBR, TVP23B, NEU3, WWP2, DNASE1, CACNA1I, ALOXE3, ZCCHC3, CFAP97, NEK4, HEBP2, LARP7P3, PSKH1, AP3M1, HLF,
PKD1, AC008072.1, PRSS59P, CCDC144NL, ANKRD13D, ADPRS, UTP11, RP13-582O9.6, NADSYN1, FOXA2, SESN3, WDR3, ICAM5, MICALL1, RP11-506B6.5, U66059.29, DIO2, PRSS22, GTF2F1, GOLGA6C, DMWD, METTL22, NSD1, OPN4, PKHD1L1,
ZNF605, ZNF671, CIRSR, TTC6, PRSS3, AGBL4, DUT, ACSM2A, ACSM2B, ADH1A, SASH1, SLC9A8, GOLGA6L4, OTUD7B, CAPN10, TAP2, REXO1L6P, SPOCK2, RAG2, AKIRIN2, DTNA, FAM228B, CYP3A5, MYO10, STAB2,
PPIAP25, E2F7, RP11-5P22.1, SCARA3, ZBTB46, DNAJC1, TBCK, MTF1, PCGF1, PLCB2, WFDC1, ADCY4, GABBR2, LGI4, SEMA7A, FHOD1, KLHL25, XAF1, TINCR, ALG1L1P, AKR1C1, RASEF, GTF2E2, HSBP1, FGFR2,
BMP1, CPVL, HNRNPL, AKNA, CYP17A1, AC087499.5, VPS53, PLEKHA1, ZC3H13, INTS7, RPGR, PKD1P6, ZNF280D, RBM6, CDK16, NAV2, GTPBP1, KEAP1, ERCC6, RP11-124L9.2, CLEC16A, ALOX12, KRT8P46, EDC4, WDR72,
RIC3, ARID1B, DIP2A, ZMIZ2, ZNF142, TRIM8, PTCH1, SALL4P5, UVRAG, CHST14, LONP1, MGST1, TRAPPC4, MRPS5, FKBP1A, BCL9L, ENSA, BAZ2A, EPN1, EIF3B, ITPRID2, LRRC8C, SLC5A1, SLC6A6, SETD5,
IDH3B, HECA, RAB3IP, H3-3B, RP11-505K9.4, ABCA9, STK31, AGPAT3, GTF2IP4, HHLA1, NFAT5, RNF150, SFXN2, COL4A6, AP2B1, TENM2, GRID2, TVP23C, TMEM182, NCOA4, CCNL1, DLK1, AKAP13, CHD4, DPPA4,
AC007326.12, RP11-753E22.3, UBE2Q2P4Y, UBE2Q2P5Y, RP11-689E3.2, RP11-303G3.9, RP11-417D4.1, RP11-529O20.2, RP11-332E19.1, RAC1P7, OR8G3, RP4-551E13.2, AC079987.2, MTHFD2P2, RPL26P31, DUTP4, OR10D3, RP11-306K13.1, RPL31P53, RP11-390F10.3, RP11-75A5.1, AC137527.2, RP1-253B10.2, CAPNS1P1, RP11-338I24.1,
H4C7, RP1-81D8.5, RP11-758M4.3, PGBD4P4, OR2H4P, RP11-293G6__B.8, KRT8P27, OR8F1P, OR8B2, TRBV7-4, HSPD1P21, OR2J3, GAPDHP56, RP11-690D19.4, RP3-344J20.1, RP11-397K18.1, GNG10P1, RP11-382N13.4, AC009784.4, RP11-274E7.1, HMGB3P30, AC000362.1, AC007204.3, CTD-2335O3.2, MTND1P30
